# TG(14:0/20:4(8Z,11Z,14Z,17Z)/18:2(9Z,12Z))

Organism: Homo sapiens
Source: Harmonizome dataset HMDB Metabolites of Enzymes
Set type: metabolite
Association: protein-metabolite associations by manual literature curation
Measurement: association by literature curation

Genes (34):
APOA1, APOA4, APOA5, APOB, APOC3, APOE, CD36, CEL, CES1, CETP, CPT1A, CPT1B, CPT2, DGAT1, DGAT2, LIPA, LIPC, LIPE, LIPF, LIPG, LPL, MGLL, MOGAT1, MOGAT2, MOGAT3,
MTTP, P4HB, PLB1, PNLIP, PNLIPRP1, PNLIPRP2, PNPLA3, PNPLA4, SLC27A1

Link: http://www.hmdb.ca/metabolites/HMDB42826
